Organism: Drosophila melanogaster
Source: Gene Ontology annotations
Aspect: molecular function
Evidence codes: IEA electronic annotation

Genes annotated directly (2):
- CG9674 (uncharacterized protein): enables, IEA
- sgll (sugarlethal): enables, IEA

Further genes annotated to more specific terms (10):
CG3999 shps Daao1 Gdh Loxl1 Daao2 CG15343 Loxl2 CG31473 bb8

GO term: oxidoreductase activity, acting on the CH-NH2 group of donors
Catalysis of an oxidation-reduction (redox) reaction in which a CH-NH2 group acts as a hydrogen or electron donor and reduces a hydrogen or electron acceptor.
Identifier: GO:0016638
Parent terms: is a oxidoreductase activity
Child terms with annotated genes: glutamate synthase activity (1); oxidoreductase activity, acting on the CH-NH2 group of donors, NAD or NADP as acceptor (3); oxidoreductase activity, acting on the CH-NH2 group of donors, oxygen as acceptor (8); oxidoreductase activity, acting on the CH-NH2 group of donors, disulfide as acceptor (1); oxidoreductase activity, acting on the CH-NH2 group of donors, iron-sulfur protein as acceptor (1)
